# developmental growth involved in morphogenesis

Organism: Arabidopsis thaliana
Source: Gene Ontology annotations
Aspect: biological process
Further genes annotated only to more specific terms: 361
Evidence codes: IDA direct assay; IMP mutant phenotype

The increase in size or mass of an anatomical structure that contributes to the structure attaining its shape.

Genes annotated directly (3):
- AGL8 (AGAMOUS-like 8): involved in, IDA PMID:28586421
- AT2G18010 (SAUR-like auxin-responsive protein family): involved in, IDA PMID:28586421; IMP PMID:28586421
- KOB1 (elongation defective 1 protein / ELD1 protein): involved in, IMP PMID:24995569

Identifier: GO:0060560
Synonyms: differential growth
Parent terms: is a developmental growth; part of anatomical structure morphogenesis
Child terms with annotated genes: unidimensional cell growth (313); root hair elongation (84)
